# TG(15:0/14:0/20:2n6)

Organism: Homo sapiens
Source: Harmonizome dataset HMDB Metabolites of Enzymes
Set type: metabolite
Association: protein-metabolite associations by manual literature curation
Measurement: association by literature curation

Genes (34):
- CPT1B (carnitine palmitoyltransferase 1B)
- APOB (apolipoprotein B)
- LIPE (lipase E, hormone sensitive type)
- PNPLA4 (patatin like domain 4, phospholipase and triacylglycerol lipase)
- MTTP (microsomal triglyceride transfer protein)
- CETP (cholesteryl ester transfer protein)
- MOGAT2 (monoacylglycerol O-acyltransferase 2)
- PNPLA3 (patatin like domain 3, 1-acylglycerol-3-phosphate O-acyltransferase)
- MOGAT3 (monoacylglycerol O-acyltransferase 3)
- PNLIPRP1 (pancreatic lipase related protein 1)
- CPT1A (carnitine palmitoyltransferase 1A)
- APOA5 (apolipoprotein A5)
- SLC27A1 (solute carrier family 27 member 1)
- LIPC (lipase C, hepatic type)
- PNLIPRP2 (pancreatic lipase related protein 2 (gene/pseudogene))
- APOE (apolipoprotein E)
- LIPA (lipase A, lysosomal acid type)
- LPL (lipoprotein lipase)
- PLB1 (phospholipase B1)
- MOGAT1 (monoacylglycerol O-acyltransferase 1)
- LIPG (lipase G, endothelial type)
- MGLL (monoglyceride lipase)
- APOC3 (apolipoprotein C3)
- CD36 (CD36 molecule (CD36 blood group))
- APOA4 (apolipoprotein A4)
- CEL (carboxyl ester lipase)
- P4HB (prolyl 4-hydroxylase subunit beta)
- CES1 (carboxylesterase 1)
- DGAT2 (diacylglycerol O-acyltransferase 2)
- APOA1 (apolipoprotein A1)
- PNLIP (pancreatic lipase)
- CPT2 (carnitine palmitoyltransferase 2)
- DGAT1 (diacylglycerol O-acyltransferase 1)
- LIPF (lipase F, gastric type)

Link: http://www.hmdb.ca/metabolites/HMDB42976
